# Mesenchymal stem cell, Liver

Organism: Homo sapiens
Source: CellMarker 2.0
Tissue: Liver
Condition: normal

Marker genes (8):
- ALCAM (activated leukocyte cell adhesion molecule): reported as CD166; experiment (PMID 22564638)
- CD34 (CD34 molecule): experiment (PMID 19515222)
- CD44 (CD44 molecule (IN blood group)): experiment (PMID 16945998, 22564638)
- ENG (endoglin): experiment (PMID 19515222, 22564638)
- ITGB1 (integrin subunit beta 1): reported as CD29; experiment (PMID 16945998, 19515222, 22564638)
- NT5E (5'-nucleotidase ecto): reported as CD73; experiment (PMID 16945998, 22564638)
- STRO-1: experiment (PMID 21903091)
- THY1 (Thy-1 cell surface antigen): reported as CD90; experiment (PMID 16945998, 19515222, 22564638)

Cell Ontology: CL:0000134
Papers: Isolation and characterization of a stem cell population from adult human liver. Stem cells (Dayton, Ohio) 2006 (PMID 16945998) | Expression of liver-specific markers in naive adipose-derived mesenchymal stem cells. Liver international : official journal of the International Association for the Study of the Liver 2009 (PMID 19515222) | Mesenchymal stem cell marker Stro-1 is a 75 kd endothelial antigen. Biochemical and biophysical research communications 2011 (PMID 21903091) | The phenotypic characteristic of liver-derived stem cells from adult human deceased donor liver. Transplantation proceedings 2012 (PMID 22564638)
